CTBP1
Homo sapiens, Enrichr library BioPlex 2017

Set type: proteins that physically interact with the named protein or belong to its complex
Resource: http://bioplex.hms.harvard.edu/

Genes (35):
- CHD4 (chromodomain helicase DNA binding protein 4)
- ZNF217 (zinc finger protein 217)
- APC (APC regulator of Wnt signaling pathway)
- ZEB2 (zinc finger E-box binding homeobox 2)
- RBL1 (RB transcriptional corepressor like 1)
- TRPS1 (transcriptional repressor GATA binding 1)
- ZEB1 (zinc finger E-box binding homeobox 1)
- TOR2A (torsin family 2 member A)
- PRDM2 (PR/SET domain 2)
- RCOR1 (REST corepressor 1)
- EHMT2 (euchromatic histone lysine methyltransferase 2)
- WDCP (WD repeat and coiled coil containing)
- LCORL (ligand dependent nuclear receptor corepressor like)
- NOL4 (nucleolar protein 4)
- CBX4 (chromobox 4)
- EHMT1 (euchromatic histone lysine methyltransferase 1)
- RBM14-RBM4 (RBM14-RBM4 readthrough)
- ZBTB18 (zinc finger and BTB domain containing 18)
- WIZ (WIZ zinc finger)
- RB1 (RB transcriptional corepressor 1)
- RCOR3 (REST corepressor 3)
- FBXO11 (F-box protein 11)
- BCORL1 (BCL6 corepressor like 1)
- HIC2 (HIC ZBTB transcriptional repressor 2)
- CTBP2 (C-terminal binding protein 2)
- PRMT2IP (PRMT2 interacting protein)
- IGFBP1 (insulin like growth factor binding protein 1)
- ZNF516 (zinc finger protein 516)
- RCOR2 (REST corepressor 2)
- RREB1 (ras responsive element binding protein 1)
- BCOR (BCL6 corepressor)
- NOL4L (nucleolar protein 4 like)
- LCOR (ligand dependent nuclear receptor corepressor)
- MECOM (MDS1 and EVI1 complex locus)
- KDM1A (lysine demethylase 1A)
